Gene list: EIF2AK2
Organism: Homo sapiens
Source: Harmonizome dataset PhosphoSitePlus Substrates of Kinases
Set type: kinase
Association: substrate-kinase associations from low-throughput or high-throughput phosphoproteomics data
Measurement: association by data aggregation
eukaryotic translation initiation factor 2-alpha kinase 2. The protein encoded by this gene is a serine/threonine protein kinase that is activated by autophosphorylation after binding to dsRNA. The activated form of the encoded protein can phosphorylate translation initiation factor EIF2S1, which in turn inhibits protein synthesis. This protein is also activated by manganese ions and heparin. Three transcript variants encoding two different isoforms have been found for this gene. [provided by RefSeq, Oct 2011] (NCBI Entrez Gene Database, 5610)
Link: http://www.ncbi.nlm.nih.gov/gene/5610

Genes (8):
CDK1, EIF2AK2, EIF2S1, ILF3, IRS1, MAPT, PPP2R5A, TP53
